Primary malignant lymphoma
Homo sapiens, Enrichr library Rare Diseases AutoRIF ARCHS4 Predictions

Set type: genes associated with a disease
Resource: https://amp.pharm.mssm.edu/geneshot/

Genes (200):
EHBP1L1, WIPF1, CD4, GRK6, HELZ2, RASAL3, RFTN1, LGALS9, RASA3, KHNYN, P2RY8, PIK3R5, ARID5A, NRROS, KIAA0040, TNFRSF1B, TNIP1, GPR132, RAPGEF1, RCSD1, RIN3, CD48, IRF1, NCKAP1L, LILRB1,
IL10RA, PARP12, MCL1, NCF2, HCK, VAV1, ARHGAP27, RPS6KA1, ELF4, TEP1, PARVG, GBP2, ELL, STXBP2, CD53, RASSF5, NLRC5, ITGAX, STK40, EHD1, HLA-E, CHST11, DOCK8, PPP6R1, STK4,
LSP1, OGFR, JAK3, TICAM1, PACS1, ARRB2, ARHGAP25, FBRS, PTPN6, MSN, RHOG, PTK2B, NOD2, NBEAL2, ARHGEF1, NFKB1, CCDC88C, CCDC88B, SBNO2, TRAPPC10, HLA-A, IRF5, TAP1, LYN, WAS,
ADAR, EML3, SEPTIN9, ISY1-RAB43, TYK2, GAK, RAC2, GNAI2, AC013264.1, IKZF1, CSF2RB, MGAT1, PIK3CD, MX2, TAGAP, CD37, MAP4K1, ITGAL, AP5B1, INPP5D, TNFAIP8, TGFB1, STK10, TNFRSF14, APBB1IP,
NCF1, HCLS1, LAPTM5, ZC3H12A, MLLT6, LITAF, PARP10, SIPA1, LRCH4, CORO7, KLF13, MYO9B, RNF213, IL16, STAT6, DENND1C, STAT5B, PLEKHA2, ABCA7, PIK3AP1, MBNL1, OAS2, SMAP2, ADCY7, ARHGAP45,
AKNA, PLCB2, LILRB2, TFEB, ARHGEF2, GMIP, ADAM8, KDM2A, STAT5A, MYO1G, LCP1, ATP2A3, HLA-B, TRIM22, UNC93B1, FMNL1, CARD11, VASP, NCF1C, CDC42SE1, CARMIL2, TLN1, MAN2B1, CYTH1, TMC8,
EFHD2, UBALD2, DOK3, CRTC2, UNC13D, PPP1R18, FNBP1, SASH3, ARHGAP4, RELT, CMTR1, GRK2, PRKCD, RELB, IL4R, DHX58, NCF1B, TCIRG1, TRIM25, BCL3, STX11, CYTH4, ARHGAP30, SUN2, MAPKAPK2,
ARAP1, MOB3A, RNF19B, TMC6, PTPN1, LCP2, ADGRE5, DOCK2, SH3BP1, TRAF1, PSD4, RASGRP2, CORO1A, IFI16, CSK, ETS1, IL17RA, GPSM3, PARP14, THEMIS2, RUNX3, NFKB2, DENND4B, PTPRC, ZNFX1
